Set: Cerebral palsy spastic quadriplegic
Species: Homo sapiens
Database: Enrichr library Rare Diseases AutoRIF ARCHS4 Predictions
Set type: genes associated with a disease
Resource: https://amp.pharm.mssm.edu/geneshot/

Genes (200):
A1CF, A2M, ABAT, ABR, ACSM5, AFM, AGAP2, AGT, AGXT, AK5, ALB, ALDH2, ALDH4A1, ANG, AOX1, APOA5, APOH, ARG1, ARHGEF10L, ARHGEF11, ASPNAT, ATP1A3, ATP2B2, ATP6V0A1, ATRN,
B3GAT1, BACE1, BCL2L2, BMPR2, BRSK1, C1orf115, C1R, C1S, C3, C4A, C4B, C4BPA, C8A, C8B, CADM3, CALM3, CAMK2A, CAMKK2, CAMTA2, CD99L2, CFB, CFH, CFHR5, CFI, CHN1,
CLIP2, CLIP3, CLSTN3, CNTNAP1, CPB2, CPE, CPLX2, CTIF, CTSF, CYP2C8, CYP2C9, CYP2E1, DENND5A, DEPP1, DIRAS1, DKK3, DLG4, DNAJB2, DNM1, ECE1, ELL2, ENG, EPB41L3, F11, F2,
F9, FAIM2, FAM163B, FAM168A, FBXL16, FGA, FGB, FGL1, G6PC1, GAS7, GASK1B, GC, GNAO1, GRIN1, H6PD, HGD, HP, HPCAL4, HTRA1, IDS, IL13RA1, IQSEC1, ITIH1, ITIH3, ITIH4,
ITM2B, KCNJ4, KCNJ9, KCTD12, KIAA0513, KIF5A, KLF9, LGI3, LRP1, LYNX1, MAN2B2, MAOB, MAP1A, MAP1LC3A, MAP3K10, MAT1A, MBL2, MLXIPL, MRAS, MTURN, NCDN, NCS1, NDFIP1, NDRG4, NGEF,
NPTN, NPTXR, NRGN, NRXN2, NUCB1, OPTN, ORM1, ORM2, PACSIN1, PAH, PFKFB3, PHYHIP, PIP5K1C, PLEKHM2, PLG, PNMA8B, PRKCE, PRNP, PROC, PSD, PXDC1, RAB3A, RAPGEF4, RASGRF1, RGL1,
RGN, RNF19B, RUSC2, SCN1B, SDS, SEC16B, SELENOP, SEPTIN5, SERINC1, SERPINA1, SERPINA10, SERPING1, SIRPA, SLC12A5, SLC17A7, SLC1A2, SLC22A17, SLC2A2, SLC38A4, SLC6A17, SMPD1, SNAP25, SNAP91, SNCB, SNPH,
SOWAHA, SPRYD3, SPTAN1, SPTBN4, STX1B, STXBP1, SYN1, SYN2, SYP, SYT7, TEF, TF, TGFBR2, TGOLN2, TIMP2, TMEM127, TMEM151B, TMEM176A, TMEM176B, TMOD2, TOLLIP, TPPP, VAMP2, VSNL1, WBP2
